UACC257 SKIN TenPx11
Homo sapiens, Enrichr library CCLE Proteomics 2020

Set type: proteins with high abundance in a cell line or tissue by mass spectrometry
Resource: https://portals.broadinstitute.org/ccle

Genes (428):
ATP6V1H, VMA12, LRPAP1, COL14A1, PMEL, TFE3, PBX2, ORMDL1, ACP5, GSTO1, ARL6, ATP6V1C1, TK2, ADAMTSL1, TBC1D7, RHOQ, CCNT2, BACE2, UQCC6, RPS6KA5, ORM2, GALNT16, CPEB3, ZNF624, USP22,
RTBDN, GPR155, MREG, VPS26C, CADPS, ARMC6, PPT2, FDX2, ATP7A, KSR2, S100A1, KLB, ANKRD44, PLEKHA4, WDR47, QPCT, EIF2AK4, IFT81, KBTBD11, HOXA11, DDX27, SLC25A16, ABCA5, SPC24, RUBCNL,
PDC, TYRP1, PIK3CB, TRO, NAA20, CDS2, GNG7, BRI3, STARD5, PYURF, ITPKB, WDR91, TSPAN3, ARL5A, PRPH, RBM19, TBC1D16, SETDB2, PDE3A, ATP5MC2, MYH10, MLPH, ABHD6, RGPD2, SLC25A32,
TBX2, UBL3, TYR, EIF2B2, TLNRD1, SDC3, CYP7B1, FDX1, BBS9, MAP4K3, WIPI1, NIFK, MIMS2, C6orf47, DNHD1, GLUD2, FEM1B, DMXL1, VTI1B, XPO5, SDCBP, SMIM13, SPIRE1, RANBP17, BCHE,
SLC27A6, CCND1, ATP6V0D1, TMEM33, CD63, CYGB, INTS6L, STX8, SRM, ACAD10, CC2D1B, EDNRB, PRKD1, DDX10, PRSS3, GPR180, ARHGEF2, ST6GALNAC2, PRKAR1B, TNFAIP3, COMMD6, COMMD4, SLC25A14, BST1, NEFH,
GGA3, RAMAC, IGKC, EEF1A1P5, VIM, RDX, MPDU1, AP5Z1, DYNC2H1, ARL6IP5, PPM1F, AMMECR1, NES, SENP6, SLFN14, PIGB, TCN1, OCA2, QDPR, SLC71A1, PLXNB3, EIF2S2, LXN, MLANA, MYO9A,
RPL7L1, DCLK1, GRAP2, AUP1, SC5D, NAA25, SGCD, MT-CO1, PDK3, NAIP, RIMS2, KRI1, ATP6V1F, ATP6AP1, ATM, MED13L, UTP23, SERPINF1, SLC6A8, GMPR, KCNAB2, AASDHPPT, HLA-G, SYNGR1, FSIP2,
TENT2, ADARB1, AMDHD2, ADPRH, OSTM1, CLCN7, AKT3, FAM151A, AGAP3, TMEM63B, WDR81, GYG2, STX3, GPM6B, COLGALT2, FGL2, PRAME, STXBP1, RPF1, WDR12, MELTF, ZNF106, SERPINF2, ST3GAL5, INPP5F,
COL21A1, MITF, UQCC1, FZR1, APOE, STX7, PLEKHO2, PUSL1, FEZ2, HPS3, ATP6V1B2, RNMT, NPTX1, PPAN, SLC19A2, USH2A, RSL24D1, DDX24, HPS6, COMMD8, MGLL, FMN1, EIF2D, CYP27A1, CHKB,
GNL2, MLIP, SUGCT, SACS, EEF2KMT, IL17RD, SPG11, TRIM26, CA14, GABPB1, PSEN2, PGAP6, MIEF2, ST3GAL6, TTYH2, GZF1, TOMM20, SLC45A2, SLC25A36, TDRD1, CPNE6, STARD3, RBMX2, LRRC75A, GLB1L,
ATP6V1A, LRMDA, DCT, NCK2, PTPRD, EIF2S1, TIMM50, NSA2, C2CD2L, NKD1, NPAT, ABCC10, PTPN1, B3GLCT, CHPF, SIMC1, KDM4D, PEPD, CXCL6, DICER1, SHFL, DLL3, MYO18B, CTSG, SLC27A3,
PIP4P2, AP1M1, SARM1, SEMA3E, ABCA7, STOM, MARK4, NEDD4L, CELF4, EPB41L3, GNPTAB, MAGED2, SGCB, ZNF92, NBL1, GYPC, AEBP1, RLBP1, ATP6V1E1, PIGA, EOGT, IL13RA2, TRIM9, ATAD3A, DPAGT1,
TSPAN10, NOP53, WDFY1, ATP6V1B1, PTPN11, HBG1, MTFMT, CD109, UGGT2, WDR45, RAB27A, TMEM179B, CNTROB, SOX10, CTU2, FAR2, CSPG4, CNRIP1, CDK3, LLPH, GCNT2, DLGAP1, TCF25, ROBO2, TAF3,
PANX1, ANKS1A, TRPV2, SORT1, TGFBRAP1, AP5M1, MAPK8, VAT1, ATP6V0A1, CDH8, MYO5A, MINDY2, AP5B1, TMEM161B, NOPCHAP1, MAGED4, MCAM, ZC3H7A, SLC24A5, VAMP7, IFI27L2, RRP15, RAB38, ZFYVE16, SNX5,
CDK8, SLC18B1, CRISPLD2, ANKRD13C, HSP90B1, GIPC2, PIK3CD, RIOX1, ATAD3C, LAMA1, CLSPN, SH2D5, TRIM71, APOC1, ULK3, HYI, ARHGAP42, ZNF276, AP1S2, EIF2S3, AARS2, LIN28B, ATAD3B, LYST, ARMC9,
TM7SF3, PEMT, GPR143, TIMM8B, MRTO4, TAF1D, SLC26A11, SLC2A13, CEACAM1, KIF1B, APOBEC3C, MIMS1, DMAC1, SNX1, VPS35L, METTL9, MPHOSPH9, AP5S1, PES1, RBL2, CNP, CHST11, NARS2, HPS4, ARSB,
CAMK4, BSCL2, RENBP, ZFYVE26, SNX11, CYBA, MYCL, ZDHHC18, SMG5, MOSPD2, PAK1IP1, NME1, SOAT1, TRIM32, TPCN2, SMS, HOXC4, ACLY, ABL1, ZSCAN5A, SLC66A3, BCAN, MCOLN1, BNC2, ZCCHC17,
TBC1D2B, CDK2, FAM120B
